Gene set: proximal germ cell proliferation variant WBPhenotype:0001033
Species: Caenorhabditis elegans
Database: WormEnrichr library RNAi Phenotypes WormBase 2018
Set type: genes associated with a phenotype

Genes (9):
- lin-45 (Raf homolog serine/threonine-protein kinase)
- mek-2 (Dual specificity mitogen-activated protein kinase kinase mek-2)
- mpk-1 (Mitogen-activated protein kinase mpk-1)
- cki-1 (Cyclin-dependent kinase inhibitor 1)
- pro-1 (Pre-rRNA-processing protein pro-1)
- gck-1 (Germinal center kinase 1;non-specific serine/threonine protein kinase)
- hop-1 (Presenilin hop-1)
- ksr-2 (Kinase suppressor of Ras B)
- puf-8 (PUM-HD domain-containing protein)
